# TG(18:3(6Z,9Z,12Z)/22:5(7Z,10Z,13Z,16Z,19Z)/22:2(13Z,16Z))

Organism: Homo sapiens
Source: Harmonizome dataset HMDB Metabolites of Enzymes
Set type: metabolite
Association: protein-metabolite associations by manual literature curation
Measurement: association by literature curation

Genes (34):
- APOE (apolipoprotein E)
- DGAT2 (diacylglycerol O-acyltransferase 2)
- APOC3 (apolipoprotein C3)
- PNLIPRP1 (pancreatic lipase related protein 1)
- PLB1 (phospholipase B1)
- CPT2 (carnitine palmitoyltransferase 2)
- PNLIPRP2 (pancreatic lipase related protein 2 (gene/pseudogene))
- LIPE (lipase E, hormone sensitive type)
- CPT1A (carnitine palmitoyltransferase 1A)
- CETP (cholesteryl ester transfer protein)
- LPL (lipoprotein lipase)
- LIPG (lipase G, endothelial type)
- MOGAT3 (monoacylglycerol O-acyltransferase 3)
- P4HB (prolyl 4-hydroxylase subunit beta)
- CPT1B (carnitine palmitoyltransferase 1B)
- PNLIP (pancreatic lipase)
- APOA4 (apolipoprotein A4)
- DGAT1 (diacylglycerol O-acyltransferase 1)
- APOA5 (apolipoprotein A5)
- SLC27A1 (solute carrier family 27 member 1)
- PNPLA3 (patatin like domain 3, 1-acylglycerol-3-phosphate O-acyltransferase)
- LIPA (lipase A, lysosomal acid type)
- CES1 (carboxylesterase 1)
- LIPC (lipase C, hepatic type)
- MGLL (monoglyceride lipase)
- APOB (apolipoprotein B)
- MTTP (microsomal triglyceride transfer protein)
- APOA1 (apolipoprotein A1)
- PNPLA4 (patatin like domain 4, phospholipase and triacylglycerol lipase)
- MOGAT2 (monoacylglycerol O-acyltransferase 2)
- MOGAT1 (monoacylglycerol O-acyltransferase 1)
- LIPF (lipase F, gastric type)
- CD36 (CD36 molecule (CD36 blood group))
- CEL (carboxyl ester lipase)

Link: http://www.hmdb.ca/metabolites/HMDB53227
